Organism: Arabidopsis thaliana
Source: Gene Ontology annotations
Aspect: molecular function
Evidence codes: IBA biological aspect of ancestor; IEA electronic annotation; IMP mutant phenotype

Genes annotated directly (2):
- G3Pp5 (Major facilitator superfamily protein): enables, IBA
- ZF14 (MATE efflux family protein): enables, IMP PMID:22150160; IEA

Genes annotated directly: enables, IEA (56):
- ADS1
- ALF5 (MATE efflux family protein)
- AT1G11670 (MATE efflux family protein)
- AT1G15150 (MATE efflux family protein)
- AT1G15160 (MATE efflux family protein)
- AT1G15170 (MATE efflux family protein)
- AT1G15180 (MATE efflux family protein)
- AT1G23300 (MATE efflux family protein)
- AT1G33080 (MATE efflux family protein)
- AT1G33090 (MATE efflux family protein)
- AT1G33100 (MATE efflux family protein)
- AT1G33110 (MATE efflux family protein)
- AT1G47530 (MATE efflux family protein)
- AT1G51340 (MATE efflux family protein)
- AT1G61890 (MATE efflux family protein)
- AT1G64820 (MATE efflux family protein)
- AT1G66760 (MATE efflux family protein)
- AT1G66780 (MATE efflux family protein)
- AT1G71140 (MATE efflux family protein)
- AT1G71870 (MATE efflux family protein)
- AT1G73700 (MATE efflux family protein)
- AT2G04050 (MATE efflux family protein)
- AT2G04066 (MATE efflux family protein)
- AT2G04070 (MATE efflux family protein)
- AT2G04080 (MATE efflux family protein)
- AT2G04090 (MATE efflux family protein)
- AT2G04100 (MATE efflux family protein)
- AT2G21340 (MATE efflux family protein)
- AT2G34360 (MATE efflux family protein)
- AT2G38330 (MATE efflux family protein)
- AT2G38510 (MATE efflux family protein)
- AT3G03620 (MATE efflux family protein)
- AT3G21690 (MATE efflux family protein)
- AT3G23550 (MATE efflux family protein)
- AT3G26590 (MATE efflux family protein)
- AT4G00350 (MATE efflux family protein)
- AT4G21903 (MATE efflux family protein)
- AT4G21910 (MATE efflux family protein)
- AT4G22790 (MATE efflux family protein)
- AT4G23030 (MATE efflux family protein)
- AT4G38380 (MATE efflux family protein)
- AT5G10420 (MATE efflux family protein)
- AT5G17700 (MATE efflux family protein)
- AT5G19700 (MATE efflux family protein)
- AT5G38030 (MATE efflux family protein)
- AT5G44050 (MATE efflux family protein)
- AT5G49130 (MATE efflux family protein)
- AT5G52050 (MATE efflux family protein)
- AT5G52450 (MATE efflux family protein)
- AT5G65380 (MATE efflux family protein)
- DTX1 (MATE efflux family protein)
- DTX35 (detoxifying efflux carrier 35)
- EDS5 (MATE efflux family protein)
- FRD3 (MATE efflux family protein)
- RSH2
- TT12 (MATE efflux family protein)

Further genes annotated to more specific terms (17):
- ABCB4 (ATP binding cassette subfamily B4)
- ABCC1 (multidrug resistance-associated protein 1)
- ABCC10 (multidrug resistance-associated protein 14)
- ABCC11 (multidrug resistance-associated protein 12)
- ABCC12 (multidrug resistance-associated protein 13)
- ABCC13 (multidrug resistance-associated protein 11)
- ABCC14 (multidrug resistance-associated protein 10)
- ABCC15 (multidrug resistance-associated protein 15)
- ABCC2 (multidrug resistance-associated protein 2)
- ABCC3 (multidrug resistance-associated protein 3)
- ABCC4 (multidrug resistance-associated protein 4)
- ABCC5 (multidrug resistance-associated protein 5)
- ABCC6 (multidrug resistance-associated protein 8)
- ABCC7 (multidrug resistance-associated protein 7)
- ABCC8 (multidrug resistance-associated protein 6)
- ABCC9 (multidrug resistance-associated protein 9)
- AT2G32040 (Major facilitator superfamily protein)

GO term: xenobiotic transmembrane transporter activity
Enables the directed movement of a xenobiotic from one side of a membrane to the other. A xenobiotic is a compound foreign to the organism exposed to it. It may be synthesized by another organism (like ampicilin) or it can be a synthetic chemical.
Identifier: GO:0042910
Parent terms: is a transmembrane transporter activity
Child terms with annotated genes: ABC-type xenobiotic transporter activity (16); methotrexate transmembrane transporter activity (1)
